Organism: Homo sapiens
Source: Harmonizome dataset DGIdb Drug Targets 2026
Set type: drug
Association: protein-drug associations by data aggregation and curation
Measurement: association by data aggregation

Genes (22):
FOLR2, AMPD1, MTHFD1, ITPA, ATIC, MTRR, SLC46A1, MTR, SLC19A1, FOLR1, LEP, AFP, TLR4, LPL, DHFR, XDH, TYMS, MYC, ABCG2, TNF, ABCB1, HSD17B10

Set: FOLIC ACID
An N-acyl-amino acid that is a form of the water-soluble vitamin B9. Its biologically active forms (tetrahydrofolate and others) are essential for nucleotide biosynthesis and homocysteine remethylation. (Chemical Entities of Biological Interest Ontology, CHEBI_27470)
Link: https://dgidb.org/results?searchType=drug&searchTerms=FOLIC ACID
